# signal sequence receptor activity

Organism: Sus scrofa
Source: Gene Ontology annotations
Aspect: molecular function
Evidence codes: IBA biological aspect of ancestor

Binding to a signal sequence, a short stretch of amino acids found in a protein that acts as a signal for its proper localization in the cell.

Genes annotated directly (1):
- SEC61A1 (SEC61 translocon subunit alpha 1): enables, IBA

Further genes annotated to more specific terms (8):
CEMIP, PEX7, KDELR1, KDELR3, PEX19, KDELR2, SRP14, SRP68

Identifier: GO:0005048
Parent terms: is a molecular_function
Child terms with annotated genes: peroxisome signal sequence receptor activity (2); endoplasmic reticulum signal sequence receptor activity (2); ER lumen protein retrieval receptor activity (4)
